Organism: Homo sapiens
Source: Harmonizome dataset GO Biological Process Annotations 2023
Set type: biological process
Association: gene-biological process associations from curated gene annotations
Measurement: association by literature curation

Genes (10):
- FXN (frataxin)
- LYRM4 (LYR motif containing 4)
- BOLA2 (bolA family member 2)
- NDUFAB1 (NADH:ubiquinone oxidoreductase subunit AB1)
- NFS1 (NFS1 cysteine desulfurase)
- FDX2 (ferredoxin 2)
- ISCU (iron-sulfur cluster assembly enzyme)
- GLRX5 (glutaredoxin 5)
- HSCB (HscB mitochondrial iron-sulfur cluster cochaperone)
- GLRX3 (glutaredoxin 3)

Gene set: [2Fe-2S] cluster assembly
Link: http://amigo.geneontology.org/amigo/term/GO_0044571
